Gene set: epidermis morphogenesis (GO:0048730)
Species: Drosophila melanogaster
Database: FlyEnrichr library GO Biological Process GeneRIF
Set type: genes linked to the term through PubMed papers that mention both

Genes (14):
- shg (shotgun)
- Stat92E (Signal-transducer and activator of transcription protein at 92E)
- scaf (scarface)
- ovo (ovo)
- SoxN (SoxNeuro)
- yki (yorkie)
- bsk (basket)
- eya (eyes absent)
- Egfr (Epidermal growth factor receptor)
- hop (hopscotch)
- sd (scalloped)
- alpha-Cat (alpha Catenin)
- dpp (decapentaplegic)
- ds (dachsous)
